# sister chromatid segregation

Organism: Candida albicans SC5314
Source: Gene Ontology annotations
Aspect: biological process
Evidence codes: IBA biological aspect of ancestor

The cell cycle process in which sister chromatids are organized and then physically separated and apportioned to two or more sets.

Genes annotated directly (1):
- TOP2 (DNA topoisomerase 2): involved in, IBA

Further genes annotated to more specific terms (50):
- ASE1 (Ase1p)
- BRN1 (condensin subunit)
- BUB1 (protein kinase)
- CAALFM_C107360WA (uncharacterized protein)
- CAALFM_C111250WA (microtubule-binding protein)
- CAALFM_C112660WA (coiled-coil domain-containing protein)
- CAALFM_C405340WA (anaphase promoting complex subunit)
- CAALFM_C407220CA (cohesin-loading factor complex subunit)
- CAALFM_C602640CA (uncharacterized protein)
- CAALFM_C604120CA (uncharacterized protein)
- CAALFM_CR02680WA (kinetochore-associated Ndc80 complex subunit)
- CAALFM_CR02770CA (E1 ubiquitin-activating protein)
- CAALFM_CR06920WA (uncharacterized protein)
- CAC2 (Cac2p)
- CDC14 (phosphoprotein phosphatase)
- CDC23 (anaphase promoting complex subunit)
- CDC27 (anaphase promoting complex subunit)
- CDC28 (cyclin-dependent serine/threonine-protein kinase)
- CDC5 (polo kinase)
- CLB2 (B-type cyclin)
- CMD1 (calmodulin)
- CSE4 (centromeric DNA-binding histone H3-like protein)
- CSM1
- DAM1 (Dam1p)
- EIP1
- ESP1 (separase)
- HHT1 (Hht1p)
- HHT2 (histone)
- HHT21 (Hht21p)
- HIR1 (Hir1p)
- HTA1 (Hta1p)
- IPL1 (aurora kinase)
- KAR3 (Kar3p)
- KIP1 (Kip1p)
- KIP3 (tubulin-dependent ATPase)
- MAD2 (spindle checkpoint protein)
- MTW1 (MIND complex subunit)
- MZT1
- NSL1
- NUF2 (kinetochore-associated Ndc80 complex subunit)
- PDS5 (Pds5p)
- SGO1 (Sgo1p)
- SMC4 (condensin subunit)
- SPC97
- SPC98 (Spc98p)
- STU2
- TUB4 (gamma-tubulin)
- VIP1
- YCG1 (condensin subunit)
- YCS4 (condensin subunit)

Identifier: GO:0000819
Parent terms: is a chromosome organization; is a nuclear chromosome segregation
Child terms with annotated genes: mitotic sister chromatid segregation (49); sister chromatid biorientation (7); meiotic sister chromatid segregation (2)
